larval abdominal segment 5
Drosophila melanogaster, FlyBase phenotype annotations (phenotypic class, or the anatomical structure affected)

Any abdominal segment 5 of the larva.

Identifier: FBbt:00001752
Parent terms: is a abdominal segment 5; is a larval abdominal segment A2-7
Child terms with annotated genes: anterior dorsal histoblast nest abdominal 5 (1); posterior dorsal histoblast nest abdominal 5 (1); ventral histoblast nest abdominal 5 (1); spiracular histoblast nest abdominal 5 (1); abdominal 5 lateral monoscolopidial chordotonal organ lch1 (2); abdominal 5 lateral pentascolopidial chordotonal organ lch5 (18); abdominal 5 lateral trichoid sensillum lh1 (1); abdominal 5 lateral trichoid sensillum lh2 (1); abdominal 5 lateral campaniform sensillum lc1 (1); abdominal 5 ventral monoscolopidial chordotonal organ vch1 (7); abdominal 5 ventral denticle belt (41); hypodermal muscle of larval abdominal 5 (24); larval abdominal 5 neuromere (1)

Genes whose perturbation gives this phenotype (10):
- hry (hairy): hry<41> PMID:17246301; hry<i22> PMID:17246301
- Scm (Sex comb on midleg): Scm<1>; Scm<D2> PMID:2511424; Scm<1> (germline clone); 1 more
- Sce (Sex combs extra): Sce<1> (germline clone)
- Pcl (Polycomblike): Pcl<1> (ectopic); Pcl<1> (germline clone); Pcl<1>
- E(z) (Enhancer of zeste): E(z)<32> (maternal effect, heat sensitive) PMID:2341036
- ph-p (polyhomeotic proximal): ph-p<410> (ectopic) PMID:12007422
- Pc (Polycomb): Pc<15> (ectopic) PMID:12007422
- sxc (super sex combs): sxc<1>
- Ubx (Ultrabithorax): Ubx<bxd-68>; Ubx<bxd-266>
- Abd-B (Abdominal B): Abd-B<Mcp-B116> (ectopic) PMID:12007422

Further genes annotated to more specific terms (73):
- ato (atonal)
- Dr (Drop)
- cnc (cap-n-collar)
- mys (myospheroid)
- Gug (Grunge)
- htl (heartless)
- gcm (glial cells missing)
- slp2 (sloppy paired 2)
- rib (ribbon)
- sgg (shaggy)
- vvl (ventral veins lacking)
- fs(2)mel4 (female sterile (2) maternal effect lethal 4)
- aos (argos)
- drl (derailed)
- eve (even skipped)
- cype (cyclope)
- oc (ocelliless)
- ab (abrupt)
- vcg
- en (engrailed)
- pon (partner of numb)
- gsb (gooseberry)
- spi (spitz)
- Dsp1 (Dorsal switch protein 1)
- drk (downstream of receptor kinase)
- dsh (dishevelled)
- odd (odd skipped)
- Stat92E (Signal-transducer and activator of transcription protein at 92E)
- lola (longitudinals lacking)
- Ino80 (INO80 complex subunit)
- rho (rhomboid)
- arm (armadillo)
- D (Dichaete)
- numb (numb)
- Ras85D (Ras oncogene at 85D)
- LanA (Laminin A)
- ap (apterous)
- fs(2)mel2 (female sterile (2) maternal effect lethal 2)
- kn (knot)
- hh (hedgehog)
- ftz (fushi tarazu)
- pnt (pointed)
- Tig (Tiggrin)
- ptc (patched)
- scw (screw)
- vn (vein)
- hop (hopscotch)
- hth (homothorax)
- abd-A (abdominal A)
- vah
- Cdk4 (Cyclin-dependent kinase 4)
- bcd (bicoid)
- wg (wingless)
- smo (smoothened)
- tin (tinman)
- nanos (nanos)
- nej (nejire)
- btd (buttonhead)
- insc (inscuteable)
- gt (giant)
- ftz-f1 (ftz transcription factor 1)
- pck (pickel)
- spdo (sanpodo)
- Sos (Son of sevenless)
- N (Notch)
- nkd (naked cuticle)
- if (inflated)
- Egfr (Epidermal growth factor receptor)
- Fas3 (Fasciclin 3)
- por (porcupine)
- Nrg (Neuroglian)
- pros (prospero)
- tkv (thickveins)
